Organism: Homo sapiens
Source: miEAA, miRPathDB Reactome mature

microRNAs (3):
hsa-miR-6816-3p, hsa-miR-1287-5p, hsa-miR-8080

microRNA set: G beta:gamma signalling through PLC beta
